# PMC7498599-41467 2020 18508 MOESM11 ESM.xlsx-ICM JUN-Unnamed 1 JUN

Organism: Homo sapiens
Source: Enrichr library Rummagene transcription factors
Set type: gene sets mined from supplementary tables of open-access papers
Resource: https://rummagene.com/

Genes (1969):
TMEM198, GTSF1L, CLPB, PLEKHH3, TMEM39A, BARX1, PCBP4, CRISP2, CNTROB, FKBPL, EFL1, GAMT, PALM2AKAP2, NIPSNAP3A, TRPC1, TTC39C, CARD14, TAT, RPL9, GTF2E2, PIK3R2, BLMH, CEACAM7, TMEM167A, CFAP54,
ATP5MF, SLC17A5, PAM, RAPGEF3, GCK, DYTN, PRMT1, CALM2, DHDDS, STK24, PKIA, ANO10, TEX29, MCM10, RBPJ, RETREG1, METTL21A, POR, KIF13B, ZBTB21, RALB, ARIH2, ATP1B2, DMKN, SLCO4A1,
MTFR2, DNAJB12, BPNT1, SUPT5H, TBC1D10C, SH3BP2, FLII, USP38, METTL1, TMEM185B, MRPL19, UBLCP1, WNT11, GSTM5, AEBP2, RARB, SLC7A9, SUB1, SACK1H, TSPYL1, PSMC1, WBP2, PTPRS, G3BP1, HADHB,
HERPUD2, SPATA6, STX4, RANBP6, LY6G6F, ELMO1, RALA, APOL1, FN3KRP, PHF19, INSM2, TACSTD2, FKBP10, GRHL3, APOL4, GLUD1, FAM167A, GON4L, SLCO6A1, WDR59, PRKCZ, OCIAD1, PLEKHH2, AOAH, DDX49,
FAM216B, FRAT1, RMDN3, NUP210L, TYRO3, DUSP11, CEP120, ATAD3C, CCNA2, BCL2L11, MCM2, SOCS5, ADGRA2, CDK13, UQCRFS1, SEMA5A, ORMDL3, NDUFS3, PLXNC1, NOB1, POGK, TMEM47, ZNF622, XPNPEP3, PCIF1,
BAZ1A, USP37, UBB, NUBP1, SLC25A21, SLC39A13, ATG7, FOXD3, PTPRF, LMO4, GJA4, MORC2, KNSTRN, PADI2, F2RL1, TBCC, SEMA4C, TMCC1, POLR1F, SOS2, NARS1, CTXN2, NOP2, LAMC2, TRMT6,
PCNP, TNPO1, EFNA1, CD151, SH2B3, TOM1L2, RBFA, SIAE, PARD6A, MRRF, SP6, SCG2, URI1, CHMP7, PPM1A, PDP1, ABCF2-H2BK1, AP1S1, TOMM20, MAD2L1, KAT7, KLHL3, NPHS1, TMEM92, OCIAD2,
HSD3B7, MARVELD3, RALGAPA2, KLC4, CRY2, ATP2C2, MGME1, GPAM, LAMB1, TOM1, TMED10, XRCC1, RNF146, KRT80, SPA17, GNG4, IPPK, FOXO3, ZCWPW1, WWP2, TXNL1, RRM1, ZNF711, LLPH, TAGLN3,
UBAC1, CTTNBP2NL, DNAJB6, LIAS, TICAM1, KLC1, EEF2, MAPK13, BEND6, ZMYM2, FHIP1B, BSCL2, CYP24A1, GPX1, IL6, SENP7, TSPAN15, SEM1, GNA13, BDKRB2, HEY2, R3HCC1, G3BP2, ATP5PO, GPR157,
DUS2, NOC3L, SLC25A53, PUM3, ABHD4, SDC4, PAK1, ZNF341, BECN1, PSMB2, TRUB1, EIF4E, TCF7L2, AAMP, TBC1D32, SHC1, RAB2B, CA2, SLC25A33, CCDC3, ROCK2, ZCCHC17, HMX3, ZMYND15, RAB5IF,
ENTPD4, ACP2, NPHP1, NABP1, OAZ2, TMEM11, RMND1, MOV10, QSER1, EFCAB5, APOLD1, SLC50A1, NCS1, PRPSAP1, PLEKHG2, TEAD2, FRK, NDUFS7, HOXD11, ATF3, ABITRAM, SNRPG, CHMP4BP1, DYRK3, NIM1K,
FXYD5, IFT43, KCNK1, METTL25B, IL31RA, SVOP, NUP98, ERICH1, DENND2C, KAT6A, KLF4, ARL14EP, ADO, NUP153, SKIC8, DHX40, ELOVL7, AKT3, RESP18, ACD, ECH1, EVC, ARHGEF4, LOXL4, MARCHF7,
KAT5, GPATCH2L, SLC3A2, EML3, ZBTB24, DENND6A, PPWD1, AIF1, RCAN1, HTR6, SUN2, ST14, AMD1, TFPT, XRCC2, NRBF2, MSLN, CDR2L, ANKRD13C, YIF1B, DIMT1, MSMO1, ALX1, RNF144A, SLC25A36,
COX18, MAP9, UQCR10, NFYC, CXCL14, SNAP25, INTS12, TOM1L1, AHCYL2, N4BP2L1, MRTFB, RBM18, TIPRL, WDR45B, STK38, ARHGEF3, CRYBA1, PSG3, YAP1, SOCS4, ZC3H12C, TBC1D7, PLEKHA7, ATP13A3, ZDHHC9,
GBA1, RRP1B, PLCD3, FAM185A, SYNGR1, KCNK5, BMP2K, MIS18BP1, PKHD1L1, TACC2, STK38L, QKI, LIN28A, RABEP1, PSME3, THAP4, BSDC1, UBQLNL, USP48, GLUD2, SDF2, TAF4, ISG20, WIPI1, TRMT44,
NDUFB8, HIF1AN, ANO4, GEMIN6, PFN1, PSMB9, UBQLN1, POLR2M, PTPRK, RBM42, SNX3, GARIN5A, STARD3NL, TNFSF13B, PGAP4, TRA2A, REPS1, SHKBP1, WDR33, APC2, FBXO30, PANK3, PDK3, NARS2, SERINC2,
SIAH1, DEGS2, MAFF, LYPD3, RIPOR2, H2BC5, RTCB, ACTA2, PSMA4, NFKB2, GABPB1, TNS4, EXOG, TRPC4, MIMS2, IRS2, TEAD1, ABHD11, YPEL5, SPARCL1, PTDSS1, VTI1A, KRI1, CHAC1, DDX28,
SCRT1, SPOP, IRAK1, GCOM1, PIP4K2A, NRROS, SLC35E2B, SEL1L3, DPPA2, APOL3, EIF2B1, CHP2, BANF2, UGT1A1, EZR, MYO10, PRRT1, LYSET, BCL3, ADAMTS3, LUZP1, ABCF2, UBA1, PFN3, ECT2,
RAB1A, SCGB1C1, LUC7L, ARL14EPL, ZNF280B, CSTF3, MIEF2, DUSP1, DLC1, FBN2, SLC4A2, DYNC1LI2, KIF7, RHBDD1, OR52W1, NELFB, LGALS9C, RAB2A, ZXDC, MYO1D, KIF15, ELOVL5, ADAM8, SNX5, JUN,
PIGA, MUC20, RAD50, ZMIZ2, ARHGAP24, SYT11, ATG4B, ARHGAP28, ZFC3H1, ENO3, ZNF362, CDK11B, HMOX2, NELFA, SLC35A4, PCGF5, TMEM214, ELP2, TJP2, PPP2R5B, EMSY, RAB15, RPL27A, HCFC1, SHTN1,
GLB1L, ATP6V0B, PINLYP, TINAGL1, LETM2, ZNF367, IQGAP1, ARFGAP2, ZNF507, TSHR, PITX1, GSPT1, PAICS, AHNAK, MAP4K3, RPLP2, PDE1B, GCFC2, ERC2, HYPK, ARHGEF9, CMC2, RAB39B, THRSP, WDR37,
ADCY7, AMDHD2, TSPYL6, MAP1B, RPL14, RBM4B, LRTOMT, RASSF5, INPP4A, SLC7A4, VPS33B, MYZAP, CCT4, PTPRM, CHMP4B, CGN, PPP1R3D, HADH, BHLHE41, RPAIN, EIPR1, TNS1, RAB30, SARAF, RWDD1,
TRAM2, FXR1, MYL9, PPP1CA, DTX3L, CNNM4, SHC2, MEDAG, HSPB1, HDAC7, DPEP3, NRIP3, ACER2, CREBBP, VPS41, GTPBP10, LMBR1L, INSYN2A, FAM221A, ANXA6, FRAT2, FKBP15, TDG, AFF4, ENTREP2,
ATP5IF1, C1GALT1, RASSF7, SPTBN4, CNOT7, PNISR, SPTBN1, TAF4B, GOLGA7B, SDE2, PIGZ, CSNK1D, INA, NPY, WDR1, MAGOHB, PPP1R15A, SLC31A1, ZC3H10, SATB2, XPR1, GLE1, SKP1, AGTR1, FERMT3,
RNASEH1, ISCA1, NUDCD2, PPAN, ZBTB37, LEMD2, STK16, NAPEPLD, THAP11, MYOCD, SH2D3C, IFNL3, ADRA1B, CTBP2, TMPRSS9, YARS1, ERICH5, GPR158, CHCHD2, EIF3E, RAB3GAP2, ADAMTS2, RPL21, PPP2R5C, LRRC57,
SMG6, VWA7, GABRA4, SEC23B, CAMSAP1, FYTTD1, PPFIA3, BCAR3, PHTF1, PAK6, YY1AP1, DDIAS, FADS6, SNAPC5, EBF4, SPECC1L, MT4, WASF2, UNC13C, FAM229A, WDR44, HNRNPCL2, NAP1L4, SH3KBP1, LENG8,
COMMD4, SOX18, FN1, RCC1, FANCA, AXDND1, ALS2, CCT3, GOT1, LAMTOR1, IL1A, LENG1, APEX1, IL12A, BRAF, DCPH1, FRMPD2, KCTD8, ANKS1A, WDR4, CHCHD2P9, ARAP1, SAXO1, DNAI1, STRAP,
B3GAT3, CSAD, TAL1, SYNE3, PSG7, ZZEF1, SINHCAF, TAPT1, CARD10, PARP8, NREP, TMEM217B, SRSF11, PCYOX1, PSG4, CTNND1, CYCS, TBCK, FAM13B, TRIM67, PSG1, IFIT2, LMTK3, PLXNB2, MTMR11,
DUSP10, TMEM62, DDC, GNA15, TBC1D9B, ANKRD44, TOPORS, KLHL18, UBE2D3, CTBS, ASAH1, NFE2L2, BIRC2, SOST, SLC6A8, ENSA, GPR39, ATAD3B, CREB5, WHRN, ABHD16A, ZNF385A, EPN1, ARL4D, EBP,
PHF20, IRF2BP2, TOX4, RAD18, RPEL1, SMIM8, ARHGEF38, PARK7, CMSS1, TIMM17B, RTL6, MCOLN1, BCCIP, NUP133, WDR82, SGMS2, CACNB3, PRSS22, PSKH1, HOOK2, AASDH, CNOT9, OXSR1, PTPRN, COQ10B,
WFDC3, PNMA1, RELA, PACSIN2, TCFL5, GLYCTK, UPP1, MARCHF11, KIAA0408, RHOF, PRRC2C, RTN4, TBL1Y, HECA, HOXC10, TBC1D23, RAB11B, LITAF, RNF139, EFCAB6, FBL, NCAPD3, HAUS4, OGDH, TEX14,
SPRYD7, ME1, SERTAD3, CXCL16, PPP2R3A, SLC27A5, CNOT6, TSPAN33, WSB1, MYL6, DNTTIP1, TSSC4, PTGES3, EPRS1, CEACAM1, CENPW, CHP1, POLQ, PPT2, KLHL15, APTX, NPPC, CFAP45, MED27, MFF,
RPS9, OSMR, PKP3, IFNL2, NOC4L, CSNK1G2, SUV39H2, HS3ST3A1, STAG2, LAMTOR2, ABCB11, CEP55, RECQL4, PCDH10, COX17, SNTB2, UTP15, ACOT12, JAGN1, DDX19A, VSNL1, GTF2H1, TRPS1, MRPS17, PCGF1,
PSME4, SRPX2, SAP18, MARK3, RAB11FIP2, GCNT2, ARHGEF40, CALHM3, SMIM20, VAPA, MAP4K5, METTL6, SLC12A8, SERTM2, SERTAD1, MFN2, ADAMTS19, PLEKHM2, CIPC, DHRS4L1, SPACA1, PPARGC1A, NHLRC2, LRRC10, STIM1,
METTL21C, ZNF451, GRHL2, CRKL, ATP6V1E2, TULP3, FMN1, RNF166, PCYT2, CASP2, SCO2, PSTK, ATP13A1, PAK1IP1, NFKBIE, NGF, ITPRIP, SPNS1, CYP4B1, TAP1, CDC42EP4, TRIB1, PDZD8, LSM12, ING3,
SLC1A2, GPR137B, STOX2, GNL2, EXO5, AP5B1, HNRNPCL4, SLC1A3, AP2B1, PRICKLE1, GCNT1, REXO5, TCAF1, NDRG1, STX12, GABARAPL1, PAXIP1, SNRPGP15, IARS2, ATF1, FBXO34, TANC1, ERCC6, CLK4, BCAS2,
ZBTB49, FAXC, GPR6, SIRT4, ADTRP, DUSP16, ADGRE2, KLHL27, SACM1L, PAQR3, HNRNPR, RANBP17, CD99L2, APPBP2, GNPDA1, RCN1, STAMBPL1, NAPG, UAP1, NR4A3, GIT1, TMEM200B, ZPR1, USP2, SPAG9,
DPP6, PPFIBP1, RRAGC, MZT2A, HSPBAP1, ARAP2, RTN3, HIRIP3, TMEM106B, CHRNA9, KIAA1143, IFRD1, RCAN2, TBC1D2, ZC3H18, VPS26B, TRIM34, HLF, XAB2, IPO5, SPINT2, SLAIN2, STK40, CYB5R4, TLX2,
AMN, SAR1B, RNF7, TBC1D9, BRMS1, UBE2K, USP40, ARRB2, PTPN12, SPRED2, FBXO45, RAPGEF5, ATP5ME, ALKBH5, PPFIBP2, IST1, OCRL, CPNE1, CHSY3, TAF11, ADA, MASTL, TXN, PPP4C, POLRMT,
ZHX3, PDE7B, ZFX, TIAM2, SNCAIP, QPCT, RELB, ZDHHC3, ACTRT3, CLDN4, ATP5F1D, SOX4, DLEU7, TECPR2, MORN3, CCDC15, MARCHF6, AP1S3, GTF2H2, BOC, USP21, APOBEC1, KIF9, DCTN3, UBE4A,
SPATS2L, TRIM66, HIPK2, SRI, RIPK4, BCL7A, CBLB, PCBP3, SUPT6H, TAC1, USP19, CCDC150, KL, GFRA1, ACACA, SPARC, AKT2, YPEL3, SPATA18, GATAD2A, ABCC5, PDGFD, ODC1, SCRN1, EREG,
NECTIN1, RMDN2, SMAD1, SYN1, SLC39A6, OSER1, TBC1D22B, FOXA1, ATIC, PFKL, CENPK, S100B, INO80E, TUBGCP2, PPAN-P2RY11, GGTA1, ATP6V0A1, ZNF18, GORASP1, E2F3, GFPT2, ANKRD33, RPSA2, TCP11L1, CHAF1A,
CA14, NDST1, RBM4, MPP7, ST13P5, ATOX1, ACOX2, TSC22D1, ID1, EHMT1, UBE4B, RANBP2, TMEM192, EIF6, TMEM177, PGAM5, HNRNPCL1, TASP1, FIBIN, DHX9, SPATA2, NIPSNAP3B, LZTS3, HPGD, NFKBID,
RNF187, CCDC146, HOXB9, DNAJB5, LIPA, MAP3K7, KRT5, PAPOLA, EMC10, TSSK6, PDE12, HNRNPH2, DAP, EMC3, ATXN1L, NUP88, LPO, BRD10, PARP2, CR2, TM9SF3, ZKSCAN8, SERINC4, AK3, OSBPL6,
CSTF2T, FAU, EDN3, PSG9, SRPK2, PROCR, ATP6V1C2, EVA1C, ANXA3, GRP, NUP107, MTRES1, RPS6KA6, ALDOB, PCDH1, BEST1, RIOX2, TOE1, PRKCQ, CDPF1, MIF, NQO1, LPP, LRRC58, LRCH2,
RNMT, FHIP1A, TSACC, MRPL2, NPTX1, ATG9B, PPP1R36, ZNF648, NPPA, FMC1-LUC7L2, COX14, ARIH1, SEPHS1, SLC49A4, CLIC4, FNBP4, ZEB1, ACP3, EVI5, VPS35L, PLRG1, KATNIP, ENAH, AKT1S1, ADGRE5,
CEP44, PRR7, EPAS1, SELENOT, VPS52, ZNF394, SRSF2, MAPKAPK5, RBBP7, CCNJL, TAS2R60, ZFR2, TLCD3A, YME1L1, ST7, S1PR1, SRSF6, AMER2, ATF6, SAG, MYBPC2, H1-4, SAXO2, IGSF9B, BTBD10,
TBC1D17, LAMC1, TFG, PPP2CA, RPS18, MLF2, CAPN11, PID1, ISG20L2, RNGTT, ENO2, ZNF608, XRCC4, KIAA1671, ARPC5L, PWP1, APBB3, KYNU, FAM170A, TPST2, SHISAL1, ACKR2, NPC1, EDEM1, FIG4,
BTRC, RHOQ, ASNS, LPIN2, ERF, SPATA24, LHX2, SCGB1C2, RPP14, RPS21, TSSK3, MYOF, UBXN2A, SLC30A5, LRRC8A, MAU2, PELI2, RPE, AIMP1, NBAS, CFTR, MPHOSPH8, MZT2B, QTRT1, BCHE,
LIMA1, KIF12, ICE2, TCTA, SMIM7, MECR, KBTBD4, PRKAR2A, CDK11A, PTPN2, SYT6, EFCAB14, RIC8B, BLOC1S2, CRB3, TNFAIP6, DNAJC1, CCDC27, BLCAP, ANGPT1, COQ7, RBM12, TLX3, RLF, UBALD1,
GPA33, DCP1B, BNC2, PIR, SRPX, PAK2, DYNLRB1, ETS1, SLC35B1, TBC1D8, MRPL49, PHYHD1, MADD, NALF1, ZNF532, ANXA2P2, SOX6, PLEKHA2, STRC, RNF20, PKDCC, KCNA5, TSPEAR, EPOP, ESYT2,
SF3B4, PSG6, BAP1, CYRIA, SOWAHB, AGO2, TRIM17, KLHL20, DNAJC6, FNIP1, DPYSL5, ZNF428, ABT1, ARFGEF3, DSCAML1, PDLIM2, OSGEP, LSM14A, RUNDC3A, PADI4, SMNDC1, TMEM120B, TXK, COMMD6, PPP1R9B,
BTG1, DNAJB2, CRLF3, NOAZFP, FTMT, CDK15, DISP1, WIPF2, EMC7, HSP90AB1, FRRS1, EIF4EBP2, RPSA, URM1, HCK, TTLL5, POGZ, AKAP12, WDR12, SPG11, LRRC8E, CACNA2D3, ADAT1, GIT2, CDC23,
LASP1, RNPS1, DENND5A, ODF2L, CDK5, PLEC, FSCN1, LXN, MELTF, CIP2A, FZR1, ARHGAP22, ORC5, ILRUN, REEP3, ANKRD13B, ECI2, HMMR, KIFC3, EHF, SLC9A9, ZNF704, SSNA1, TMIGD3, SLC44A4,
RNF157, TAF10, TPK1, EXOSC7, MMP13, VRK3, CUL1, TNC, BBS2, HINT3, MSI2, ZMAT5, RAB3IP, ING1, TMEM38A, ANKRD1, FAM241B, HCST, IL4, NET1, ADAMTS12, TERF2IP, C1QL2, WDR53, ATXN7,
DEPDC5, RHPN2P1, NDUFA7, CDH8, MFSD11, GTF2H2C_2, ZBTB43, BUB1B, FLI1, SLC43A1, UBE2B, CCT6B, PLAAT3, LMO7, ABCG2, TMEM119, ATF7IP2, GALNT2, PDE4A, PLCG1, CDKN1A, VWA1, ZKSCAN1, SREBF2, SMPD4,
TBCE, UBE2Q1, PURB, ZC3H12A, POMGNT1, CNOT8, MYH10, HAUS5, SLC41A2, RAC1, DDX51, NUPR2, DCAF1, TMEM217, DNAJC15, GTF2H2C, ACAD9, FDXR, NRDC, IPCEF1, PEX5, PNKD, GLA, DNMT3B, FMC1,
PRDX1, LRRC4, DENND3, SAMD4B, EIF3J, SLC10A3, MRPL55, EMILIN1, PDGFRL, RAD51AP1, PLPP7, THOC6, RIMBP2, ESS2, ZMYND8, CLASP2, CIDEB, CD63, UROS, P3H4, PARP1, TMEM237, WDHD1, FGF12, RCSD1,
NME6, CSNK1E, SORBS2, RHOA, KLHL12, MDFI, ANXA2, SYNJ1, CNDP1, FBXO8, NFU1, IGF2R, IKBKE, LGI2, CLMP, TOMT, HSF2BP, KAT2B, COX8A, DNAJB1, NHSL1, ARRDC4, RAVER1, RSKR, RRP1,
HSPA5, PGS1, SIL1, MAGEL2, POLR2I, RINT1, MTR, COQ2, PET100, GTPBP2, KIAA0513, ZFAND5, SUPV3L1, OSGIN1, TMEM196, UQCRFS1P1, HERPUD1, FRMPD2B, CCDC167, GABARAPL3, ARGLU1, EID2, TMEM208, BUB1B-PAK6, TRIM28,
SHC3, PPP1R15B, SH3BGRL3, ENPP5, VPS33A, PEF1, CCDC198, CISH, COPS8, PGAP2, LRRC14, HNRNPC, ABCB8, FAM131A, P2RX4, NEDD9, CEACAM6, CPA6, TUT7, HSP90AB3P, PIP5K1C, TGIF2, SLC7A11, FCHSD1, TMTC4,
MICOS13, GBE1, KIAA1217, SAFB2, MBIP, SASH1, MMP7, LGALS9, FOXN3, FABP3, SUGP1, SH3RF2, ATG5, DPP3, WDR45, PGLS, TBL1X, ST8SIA5, YWHAH, PRP4K, FASTKD5, RABL2B, SRSF7, ANKRA2, PRR5,
GSTO2, FBXW9, PECAM1, TRMT10C, HRG, ZNF511, DYNLT4, ARHGEF7, TIPE3, TBC1D15, DHRS4L2, CCNE2, STK4, SMYD2, NAGA, GOT2, TIMM50, UGP2, EXT1, GDAP2, GTF2H3, MEPCE, ITPRIPL1, GPR3, CLTB,
RPP30, TMEM64, TSC22D2, DAAM1, TBCEL, IFNL1, RPS29, CCDC28A, ERCC5, SSU72, TMEM63A, SMDT1, CNOT1, MOCOS, THUMPD1, FGF22, AP1AR, RORA, INPP1, GRPEL2, THOC1, RYR1, CREBZF, TTI2, PHF7,
MAPT, MARK1, SLC6A6, WDR89, GOLGA3, POGLUT3, TMEM102, SCYL3, ATRIP, CREB1, CPEB2, VAC14, TRAF1, RMP64, SZT2, SENP2, UPP2, STMN4, SACK1G, GSK3A, TMBIM4, CMKLR2, BACH1, SMARCA2, ZMYND10,
TMED4, FBXO22, DLX6, ST6GALNAC5, ERC1, NEGR1, NCOA2, NECAP2, RREB1, MIB2, TCEAL8, EBF1, LMTK2, ADGRD1, CLTC, PTGR2, HSP90AA1, DEF8, ZBTB5, SYNJ2, ZDHHC6, PTPRJ, CDADC1, MYNN, FGF4,
RBM7, NXT2, SH2B1, MCAT, LMBRD1, TCF4, PRPF38B, USP8, NEDD1, TAS2R39, NKAIN1, RRP15, GCLM, TANK, RRAS2, TOB1, FOSL1, ARL5B, GJB2, RPL24, MARVELD2, PHC3, TMEM147, ST13, TMSB4X,
STRCP1, CENPN, ELP1, MYL6B, ESYT1, DHRS11, RPS28, ZBTB11, TMEM50A, DOCK7, POLR1H, LYAR, MEFV, REM2, CALCA, MAGT1, KLF13, BTBD19, YWHAQ, PMVK, CRABP2, STX11, IQCC, SRA1, ESYT3,
MNT, IL6R, TSPAN2, CD55, RALGAPA1, P4HA2, RASSF4, SSTR1, RHPN2, DNAJC13, CAVIN3, CUX2, DLG2, SLC26A1, DOCK3, GRHPR, CPQ, S100A2, RFC2, LGALS3BP, CLN5, UBOX5, PI4K2B, VMA21, SPG7,
RPTOR, HIC1, CDNF, FAM193A, TFE3, METTL5, SNX30, PATL2, SUN5, SNX31, ITGB8, TFIP11, LEPROTL1, ATP9B, THAP2, HK1, TRABD2B, PFAS, TRMT1L, PAIP1, EDN1, VPS37A, TMEM231, TNFRSF21, AFG3L2,
APP, PFDN4, DDX10, FNDC11, HAUS2, MGAT4D, CPPED1, GNB4, GNRHR, SLC29A3, FAM234A, RUBCN, POLR1D, BRD2, TRAPPC1, DNAJB9, LNX2, GPR153, PLEKHH1, PPP1R37, ZMYM3, ENDOG, MET, PPP4R3A, PPM1D,
CLBA1, ATP5MC1, SLC5A7, PACRGL, EXO1, MTMR6, DNMT1, NEDD4L, MFHAS1, USP36, SPIC, CIBAR1, ST13P4, CAPN2, KNL1, HADHA, SYT12, VAMP4, RGS17, CXADR, EXOSC3, DCAF11, GSKIP, SYT14, PCSK1,
TNFAIP3, TMEM174, DHRS4, DNAH7, BEND5, ATG16L1, EEF1AKMT3, LPAR1, PCBD1, ACOT7, MMP11, FRG1, ZBTB7A, MROH7, CILP2, SHLD2, ATAD3A, NAA40, PLCE1, DSG2, CCDC13, PRPF31, SLC25A39, UBA3, SETD5,
FANCD2, GSTCD, TAF1D, DSG3, MAPRE2, PINX1, PLOD2, MAP3K6, DDX59, TPTEP2-CSNK1E, CCIN, MOB2, PDE4DIP, HIPK1, FAS, STAC, FSD1L, SUSD1, JUND, TBCB, VTI1B, KEAP1, PUM2, ENKUR, HSP90AA4P,
ABCB6, MIMS1, SYNCRIP, KCTD20, STMND1, PSMD7, PRLR, SLC35F5, KLF6, SETD7, PATL1, PSG8, EPC1, UMPS, MAPK15, GAN, STK10, TMEM247, NDST4, TIMM22, BTBD8, TOMM40L, POU6F1, SPTLC1, UBXN4,
NUP160, FKBP11, LHX8, FDXACB1, ANXA4, ABHD17B, IQANK1, NGEF, EIF4A3, LPAR2, SRMS, SIK3, SOAT2, IGFALS, HOMER1, TCF7, SEMA3D, DCP1A, APOL2, TRIM52, BHLHE40, ATG2B, MYO1C, CHPF, TMEM65,
LVRN, CCDC157, LGALS9B, TIMMDC1, UBE2H, ZNF830, GUK1, HCRTR1, SAYSD1, MICALL1, FAM53C, MAP1S, PRCP, RNF227, UBASH3B, PELO, DKKL1, CYS1, SNPH, GJB3, DRC3, ACVRL1, TNFAIP8, ZYX, LAMTOR5,
CYB5D2, NCKAP5, SNRNP40, SLC37A4, LYSMD3, UFM1, SLC35E2A, ABHD18, HGD, RPL13A, GSTM1, API5, MAFG, NOP58, EMG1, ATG4D, FAT1, RNFT2, CXCR3, PQBP1, RC3H1, CMIP, SNX10, GNPNAT1, TIPARP,
SH3GL1, BAIAP2L1, KLHL7, KIF11, ACBD4, FSTL5, STX1A, DES, UBE2V2, EEA1, PIM2, SEPTIN7, RABL2A, CEP78, KLHL32, CMTR1, CTNNBIP1, CEACAM5, ADAP2

Study: PMC7498599
